# BHLHE23 (basic helix-loop-helix family member e23)

Organism: Homo sapiens
Source: ChEA3 tissue library, lung
Content: genes co-expressed with the factor in samples of this tissue

Co-expressed genes (300):
GCG, KERA, IRS4, RP6-24A23.6, PI15, PAX6, GUSBP12, MTCO3P10, RP11-1217F2.21, NKX1-1, GJA1, TP53TG3GP, CHD5, RP11-1217F2.19, SLC7A10, FZD8, FGF4, CPT1A, PPP6R3, KMT5B, GS1-600G8.4, ALX1, FOXE3, AC005008.3, SLC7A3,
AC138647.1, RP11-1217F2.20, PPFIA1, RP11-178C3.7, TENM3, GAL3ST3, ZNF217, CTD-2319I12.9, TMEM170B, DPM1, RAPGEF2, ADAM2, HMX1, AP001342.1, PDZRN4, RP11-145O15.2, IGHMBP2, ELFN1, ID4, AP000647.3, HSF2, MTCYBP5, HSP90AB1, SALL4, UNC5D,
DPPA2, FADD, CERS1, RP11-215A19.2, ZFP64, NR2F2, RP11-1217F2.17, CTCFL, HTR1A, LHFPL4, FEV, APLP1, AC243734.1, CHRM4, MKNK2P1, CENPVL1, RP11-141O19.1, NDUFV1, EPYC, BECN2, ZNF729, GPAT2, NKAIN1, EMP1, LA16C-349E11.1,
NEFH, CTC-457E21.10, DEK, TESMIN, KCNQ2, VCY, VCY1B, RBM22P3, ARHGAP19, RARRES2P5, SKIDA1, C11orf24, LRRC4B, CCDC140, GPRASP2, SCNN1D, SELENOV, ATXN3L, SUCO, NCAN, DPYSL4, RP11-566K19.5, RP11-1217F2.22, RP11-1217F2.18, KIF5A,
HNRNPA3P14, CENPVL3, FIGN, GATA4, MKRN9P, CCDC92B, HTR6, ZNF849P, CSE1L, PIWIL1, TMEM179, PNMA6B, CHKA, C2orf69, CCT3, CNTFR, DNAJC24, CTTN, FOXN4, SATB2, AC008268.2, RP11-726G23.10, HOXA1, MAB21L1, TUBB,
GPRIN1, H2BW1, NUDT10, CT45A10, TMEM26, RCN1, LTK, STAU1, DDHD2, ZNF98, CRMP1, GABRD, MPP2, STMN1, RP11-666A20.3, TPCN2, WDR75, CACNG5, ASH2L, GLO1, ISL1, ELP4, LDLRAD3, HAND2, XPO5,
GUSBP10, NAB2, KIF1A, DLGAP3, SLC32A1, BEX1, PLPP4, RP11-702C7.1, GPRASP1, SCML2, TLX1, GTF2H2B, ZNF738, MTND1P4, BRF2, KREMEN2, ABCB10P4, SLC38A4, NEMP1, RP11-587P21.1, UNCX, ADGRL1, CCNB3, AC023274.6, TMEM132E,
ASNSP1, NFYA, MRPL21, ZNF239, OR7E154P, UTF1, TRIM67, SCRT1, LTO1, NKX2-5, SCAMP5, MAPK8IP2, CYP2C61P, CELSR3, PCDH8, OR6D1P, SSBP3, GDF1, JPH3, NDUFS8, FSTL1, GXYLT1, SEC61A2, NUDT11, HCN3,
SAMD1, MIR1915HG, CACNG7, FNDC10, RP11-528A10.2, RBBP4, GRIK3, TMPOP1, HDAC2, CBLN1, USH1G, TP53TG3HP, LHX2, SYCE1, MAGEA9, CAND2, GTF2H2C, PNMA8A, SULT4A1, BARX1, VGLL3, PNMA3, RBM46, PFDN4, NASP,
FKBP4, HCN4, MTCO3P4, KCNC1, FBXL16, PAX3, PHLPP2, KLHL17, NSD3, PHF21B, POLE, C2CD4C, GSC, TUBA1A, FBLL1, BRSK2, CYP26C1, NRXN2, MAP6D1, PPP2R5D, RP11-578F21.13, TRIM44, CRHR1, MAGEA4, NR2F1,
PDGFC, SHISA7, MMP10, DSCC1, FAR2P4, RP11-611L7.2, COL5A2, PRIMA1, AC142525.1, FAM171A2, TMEM151B, SLC6A17, PRPH, PHF13, OR7E125P, FOXD3, CNKSR2, SEPTIN3, OLFM1, GPC2, ATCAY, WASF1, TMEM121B, ASPNAT, CTB-31C7.3,
RP11-763B22.7, INA, E2F2, ZDHHC22, PNMA6A, RAD21, OTP, PSD, ANKRD63, RP11-622O11.5, HNRNPA0, KIFC1, ISYNA1, CHRNA4, UBE2SP2, VSTM2B, SLC6A10P, TCEAL5, FOXL2, ADGRB1, SLC18A3, MOCS3, CDC7, PLPBP, MTCYBP29
